scn3a
Homo sapiens, Harmonizome dataset GeneRIF Biological Term Annotations

sodium channel, voltage gated, type III alpha subunit. Voltage-gated sodium channels are transmembrane glycoprotein complexes composed of a large alpha subunit with 24 transmembrane domains and one or more regulatory beta subunits. They are responsible for the generation and propagation of action potentials in neurons and muscle. This gene encodes one member of the sodium channel alpha subunit gene family, and is found in a cluster of five alpha subunit genes on chromosome 2. Multiple transcript variants encoding different isoforms have been found for this gene. [provided by RefSeq, Jul 2008] (NCBI Entrez Gene Database, 6328)

Set type: biological term
Association: gene-biological term associations from literature-supported statements describing functions of genes
Measurement: association by literature curation

Genes (3):
SCN1A, SCN2A, SCN3A
